Relations of Homo sapiens CDR2 in curated interaction databases, through Pathway Commons

CDR2 interacts with AIFM2 (BioGRID) [PMID 33961781]; AMOTL2 (IntAct/BioGRID) [PMID 25416956]; ANKRD36BP1 (IntAct/BioGRID) [PMID 25416956]; AQP1 (IntAct/BioGRID) [PMID 32296183]; ARNT2 (IntAct/BioGRID) [PMID 24722188]; ASS1 (IntAct) [PMID 11988016]; BEX2 (IntAct/BioGRID) [PMID 32296183]; BORCS6 (BioGRID) [PMID 34079125]; C1orf216 (IntAct/BioGRID) [PMID 25416956, 32296183]; C2CD6 (IntAct/BioGRID) [PMID 25416956]; C4orf46 (IntAct/BioGRID) [PMID 25416956, 28514442, 32296183, 33961781]; CCDC120 (IntAct/BioGRID) [PMID 32296183]; CCDC13 (IntAct/BioGRID) [PMID 32296183]; CCDC146 (IntAct/BioGRID) [PMID 32296183]; CCDC18 (IntAct/BioGRID) [PMID 28514442, 33961781]; CCDC187 (BioGRID) [PMID 32296183]; CCDC87 (IntAct/BioGRID) [PMID 32296183]; CCHCR1 (IntAct/BioGRID) [PMID 25416956, 29892012, 32296183]; CDC20 (BioGRID) [PMID 20383333]; CDK18 (IntAct) [PMID 32296183]; CDR2L (IntAct/BioGRID) [PMID 27173435, 28514442, 32296183, 33961781]; CEP57L1 (IntAct/BioGRID) [PMID 25416956]; CFAP184 (BioGRID) [PMID 33961781]; CHCHD4 (BioGRID) [PMID 33961781]; CHIC2 (IntAct/BioGRID) [PMID 25416956, 30886144, 32296183].
CDR2 interacts with COG2 (BioGRID) [PMID 33961781]; COX5B (IntAct/BioGRID) [PMID 25416956, 31515488, 32296183]; DNA2 (IntAct/BioGRID) [PMID 28514442, 33961781]; DRC12 (IntAct/BioGRID) [PMID 25416956, 32296183]; DYNLL1 (BioGRID) [PMID 33961781]; DYNLL2 (BioGRID) [PMID 33961781]; EIF4E2 (IntAct/BioGRID) [PMID 25416956]; ENKD1 (IntAct/BioGRID) [PMID 25416956, 32296183]; EPS15L1 (IntAct/BioGRID) [PMID 28514442, 33961781]; FAM110A (IntAct/BioGRID) [PMID 25416956]; FAM161A (IntAct/BioGRID) [PMID 25416956, 32296183]; FAM161B (IntAct) [PMID 32296183]; FAM184A (IntAct/BioGRID) [PMID 28514442, 33961781]; FAM50B (IntAct/BioGRID) [PMID 32296183]; FAM90A1 (IntAct/BioGRID) [PMID 32296183]; FAS (BioGRID) [PMID 34917906]; FXR1 (IntAct/BioGRID) [PMID 21653829]; FZR1 (BioGRID) [PMID 20383333]; GAS8 (IntAct/BioGRID) [PMID 32296183]; GEM (IntAct/BioGRID) [PMID 32296183]; GMPPA (IntAct/BioGRID) [PMID 21988832]; GOLGA6L2 (IntAct/BioGRID) [PMID 27173435]; GSK3A (BioGRID) [PMID 36779422]; GSK3B (BioGRID) [PMID 36779422]; HAUS1 (IntAct/BioGRID) [PMID 25416956].
CDR2 interacts with HDAC2 (BioGRID) [PMID 30737378]; HDAC4 (IntAct/BioGRID) [PMID 25416956, 32296183]; HERC2 (BioGRID) [PMID 33961781]; HGS (IntAct/BioGRID) [PMID 26871637, 32296183]; IFT57 (IntAct/BioGRID) [PMID 26186194, 28514442, 33961781]; IGSF3 (IntAct/BioGRID) [PMID 28514442, 33961781]; INO80B (IntAct) [PMID 32296183]; KANSL1 (IntAct/BioGRID) [PMID 25416956, 31515488]; KIF5B (IntAct/BioGRID) [PMID 32296183]; KIFC3 (IntAct/BioGRID) [PMID 25416956, 32296183]; KLC4 (IntAct/BioGRID) [PMID 27173435]; KRT8 (BioGRID) [PMID 34079125]; KTN1 (IntAct/BioGRID) [PMID 27173435, 28514442, 33961781]; KXD1 (BioGRID) [PMID 33961781]; LENG1 (IntAct/BioGRID) [PMID 25416956, 32296183]; LIN37 (IntAct/BioGRID) [PMID 25416956]; MICALL2 (IntAct/BioGRID) [PMID 32296183]; MKKS (IntAct/BioGRID) [PMID 32296183]; MNS1 (IntAct/BioGRID) [PMID 32296183]; MORF4L2 (IntAct/BioGRID/HPRD) [PMID 11988016]; MRPL28 (IntAct/BioGRID) [PMID 25416956]; MYC (BioGRID) [PMID 10465786, 20383333]; NDN (IntAct/BioGRID) [PMID 24722188]; NEK9 (BioGRID) [PMID 36736316]; NEURL4 (IntAct/BioGRID) [PMID 28514442, 33961781].
CDR2 interacts with NTAQ1 (IntAct/BioGRID) [PMID 25416956, 31515488]; OAZ2 (IntAct/BioGRID) [PMID 32296183]; PDZD4 (IntAct) [PMID 32296183]; PEX14 (BioGRID) [PMID 34079125]; PKN1 (IntAct/BioGRID/HPRD) [PMID 9637778, 25416956, 32296183]; POTEB3 (IntAct/BioGRID) [PMID 28514442]; PPP3CB (IntAct/BioGRID) [PMID 28514442]; PPP3CC (IntAct/BioGRID) [PMID 28514442, 33961781]; PPP3R1 (IntAct/BioGRID) [PMID 28514442, 33961781]; PRKAA2 (IntAct/BioGRID) [PMID 32296183]; PRPF18 (IntAct/BioGRID) [PMID 32296183]; PSMA1 (IntAct/BioGRID) [PMID 32296183]; PSMD7 (IntAct/BioGRID) [PMID 26186194, 28514442, 33961781]; RCOR3 (IntAct/BioGRID) [PMID 25416956]; RPSA (IntAct/BioGRID) [PMID 26186194, 28514442, 33961781]; RPSA2 (BioGRID) [PMID 33961781]; RSPH14 (IntAct/BioGRID) [PMID 25416956]; RUNX1T1 (IntAct/BioGRID) [PMID 32296183]; S100A2 (BioGRID) [PMID 33961781]; S100A6 (BioGRID) [PMID 33961781]; SAMD4B (BioGRID) [PMID 29395067]; SCNM1 (IntAct/BioGRID) [PMID 25416956, 32296183]; SFT2D1 (BioGRID) [PMID 33961781]; SH2D4A (IntAct/BioGRID) [PMID 25416956, 32296183]; SMARCD1 (IntAct/BioGRID) [PMID 32296183].
CDR2 interacts with SMARCE1 (IntAct/BioGRID) [PMID 25416956, 32296183]; SPATA24 (IntAct/BioGRID) [PMID 28514442, 33961781]; SPPL2B (IntAct/BioGRID) [PMID 28514442, 33961781]; SSX3 (IntAct/BioGRID) [PMID 28514442, 33961781]; SSX4 (BioGRID) [PMID 33961781]; SSX4B (BioGRID) [PMID 33961781]; STX11 (IntAct/BioGRID) [PMID 28514442]; STX1A (IntAct/BioGRID) [PMID 28514442, 33961781]; STXBP4 (IntAct/BioGRID) [PMID 28514442, 33961781]; TBC1D22B (IntAct/BioGRID) [PMID 25416956, 29892012]; TCHP (IntAct/BioGRID) [PMID 25416956, 31515488, 32296183]; TEAD4 (IntAct/BioGRID) [PMID 32296183]; TEX28 (IntAct/BioGRID) [PMID 32296183]; TEX28P1 (IntAct/BioGRID) [PMID 32296183]; TEX28P2 (IntAct/BioGRID) [PMID 32296183]; TMCC2 (IntAct/BioGRID) [PMID 25416956]; TOMM40 (BioGRID) [PMID 31536960]; TRIM23 (IntAct/BioGRID) [PMID 25416956, 32296183]; TRIML2 (IntAct/BioGRID) [PMID 32296183]; TSC1 (IntAct/BioGRID) [PMID 21653829]; TSGA10IP (IntAct/BioGRID) [PMID 32296183]; TTC23 (IntAct/BioGRID) [PMID 32296183]; TTR (IntAct/BioGRID) [PMID 25416956]; TXLNA (IntAct/BioGRID) [PMID 25416956, 31515488, 32296183]; TXLNB (IntAct/BioGRID) [PMID 32296183].
CDR2 interacts with UBTFL1 (IntAct/BioGRID) [PMID 32296183]; UQCC1 (IntAct/BioGRID) [PMID 27173435]; UQCC2 (IntAct/BioGRID) [PMID 27173435, 28514442]; VDAC3 (BioGRID) [PMID 31536960]; WHAMMP3 (BioGRID) [PMID 33961781]; YWHAB (IntAct/BioGRID) [PMID 35271311, 36931259]; YWHAE (BioGRID) [PMID 35271311]; YWHAG (IntAct/BioGRID) [PMID 36931259]; YWHAH (IntAct/BioGRID) [PMID 36931259]; YWHAQ (IntAct/BioGRID) [PMID 36931259]; YWHAZ (IntAct/BioGRID) [PMID 36931259]; ZGPAT (IntAct/BioGRID) [PMID 26871637, 32296183]; ZMAT2 (IntAct/BioGRID) [PMID 32296183]; ZNF250 (IntAct/BioGRID) [PMID 32296183]; ZNF35 (IntAct/BioGRID) [PMID 32296183]; ZNF417 (IntAct/BioGRID) [PMID 32296183].